pyruvate catabolic process
Danio rerio, Gene Ontology annotations

The chemical reactions and pathways resulting in the breakdown of pyruvate, 2-oxopropanoate.

Identifier: GO:0042867
Synonyms: pyruvate breakdown; pyruvate catabolism; pyruvate degradation
Parent terms: is a pyruvate metabolic process; is a monocarboxylic acid catabolic process
Child terms with annotated genes: pyruvate fermentation (3)
Aspect: biological process
Evidence codes: IMP mutant phenotype; TAS traceable author statement

Genes annotated directly (1):
- mpc1 (mitochondrial pyruvate carrier 1): involved in, IMP PMID:28397687; TAS PMID:28397687

Further genes annotated to more specific terms (3):
- ldha (lactate dehydrogenase A4)
- ldhba (lactate dehydrogenase Ba)
- ldhbb (lactate dehydrogenase Bb)
